negative regulation of TOR signaling
Xenopus tropicalis, Gene Ontology annotations

Any process that stops, prevents, or reduces the frequency, rate or extent of TOR signaling.

Identifier: GO:0032007
Synonyms: down regulation of TOR signaling pathway; down-regulation of TOR signaling pathway; downregulation of TOR signaling pathway; negative regulation of target of rapamycin signaling pathway; negative regulation of target of rapamycin signalling pathway; negative regulation of TOR signaling pathway
Parent terms: is a regulation of TOR signaling; is a negative regulation of intracellular signal transduction
Regulates: negatively regulates TOR signaling
Child terms with annotated genes: negative regulation of TORC2 signaling (2); negative regulation of TORC1 signaling (15)
Aspect: biological process
Evidence codes: IBA biological aspect of ancestor; IEA electronic annotation; ISS sequence or structural similarity

Genes annotated directly (3):
- flcn (folliculin): acts upstream of or within, ISS
- sh3bp4 (SH3-domain binding protein 4): acts upstream of or within, ISS
- tbc1d7 (TBC1 domain family member 7): acts upstream of or within, IEA | involved in, IBA

Genes annotated directly: acts upstream of or within, IEA (6):
- akt1s1 (AKT1 substrate 1 (proline rich))
- LOC101733051 (tuberin-like)
- LOC779549 (transmembrane protein 127)
- nprl3 (NPR3-like, GATOR1 complex subunit)
- tmem127 (transmembrane protein 127)
- tsc2 (TSC complex subunit 2)

Genes annotated directly: involved in, IBA (7):
- tsc1 (TSC complex subunit 1)
- ddit4 (DNA damage inducible transcript 4)
- minar1 (membrane integral NOTCH2 associated receptor 1)
- gsk3a (glycogen synthase kinase 3 alpha)
- prex1 (phosphatidylinositol-3,4,5-trisphosphate-dependent Rac exchange factor 1)
- gsk3b (glycogen synthase kinase 3 beta)
- prex2 (phosphatidylinositol-3,4,5-trisphosphate-dependent Rac exchange factor 2)

Further genes annotated to more specific terms (12):
atm atxn3 castor1 castor2 deptor deptorl kics2 nprl2 rnf152 sesn1 sesn2 sesn3
